Pachygrapsus marmoratus: curated Gene Ontology annotations
Source: UniProt-GOA
Evidence codes: ISS sequence or structural similarity

arginine kinase activity (molecular function, GO:0004054)
- Q9GYX1 (Arginine kinase): enables, ISS
